Gene set: GOBP_POSITIVE_REGULATION_OF_FOCAL_ADHESION_ASSEMBLY
Species: Homo sapiens
Database: MSigDB 2026.2.Hs, GO biological process
Description: positive regulation of focal adhesion assembly
Exact source: GO:0051894

Members (25):
- ABL1 (ABL proto-oncogene 1, non-receptor tyrosine kinase)
- ANKRD28 (ankyrin repeat domain 28)
- CFL1 (cofilin 1)
- COL16A1 (collagen type XVI alpha 1 chain)
- FERMT2 (FERM domain containing kindlin 2)
- HRG (histidine rich glycoprotein)
- ITGB1BP1 (integrin subunit beta 1 binding protein 1)
- KDR (kinase insert domain receptor)
- MAP4K4 (mitogen-activated protein kinase kinase kinase kinase 4)
- MYOC (myocilin)
- NRP1 (neuropilin 1)
- PPM1F (protein phosphatase, Mg2+/Mn2+ dependent 1F)
- PTK2 (protein tyrosine kinase 2)
- PTPRJ (protein tyrosine phosphatase receptor type J)
- RAC1 (Rac family small GTPase 1)
- ROCK1 (Rho associated coiled-coil containing protein kinase 1)
- S100A10 (S100 calcium binding protein A10)
- SDC4 (syndecan 4)
- SFRP1 (secreted frizzled related protein 1)
- SMAD3 (SMAD family member 3)
- TEK (TEK receptor tyrosine kinase)
- THY1 (Thy-1 cell surface antigen)
- TSC1 (TSC complex subunit 1)
- VEGFA (vascular endothelial growth factor A)
- WNT4 (Wnt family member 4)
